Organism: Drosophila melanogaster
Source: FlyBase gene groups

Members (2):
- Gk1
- Gk2

Gene group: Glycerol kinase (GK)
Identifier: FBgg0000635
Parent terms: subgroup of Kinases (KIN); subgroup of Glycerol kinase-like (GK-L)
